Organism: Homo sapiens
Source: DisGeNET, all sources
Class: Mental or Behavioral Dysfunction

Score below 0.1, mostly text-mined (25):
- AFF2 (ALF transcription elongation factor 2)
- FMR1 (fragile X messenger ribonucleoprotein 1)
- MECP2 (methyl-CpG binding protein 2)
- SPG11 (SPG11 vesicle trafficking associated, spatacsin)
- APOE (apolipoprotein E)
- AQP7 (aquaporin 7)
- BDNF (brain derived neurotrophic factor)
- CA2 (carbonic anhydrase 2)
- CSF1R (colony stimulating factor 1 receptor)
- DLG4 (discs large MAGUK scaffold protein 4)
- DYRK1A (dual specificity tyrosine phosphorylation regulated kinase 1A)
- GPS2 (G protein pathway suppressor 2)
- HRAS (HRas proto-oncogene, GTPase)
- PAK3 (p21 (RAC1) activated kinase 3)
- SMS (spermine synthase)
- CHRD (chordin)
- CHL1 (cell adhesion molecule L1 like)
- GABARAP (GABA type A receptor-associated protein)
- VCX (variable charge X-linked)
- CNNM2 (cyclin and CBS domain divalent metal cation transport mediator 2)
- GBA2 (glucosylceramidase beta 2)
- NSD1 (nuclear receptor binding SET domain protein 1)
- PHF6 (PHD finger protein 6)
- GSC (goosecoid homeobox)
- FMR1-IT1 (FMR1 intronic transcript 1)

Disease: Mental handicap
UMLS: C1306341
